Organism: Homo sapiens
Source: Enrichr library Jensen DISEASES
Set type: genes associated with a disease
Resource: http://diseases.jensenlab.org/

Genes (20):
- CEP83 (centrosomal protein 83)
- GLIS2 (GLIS family zinc finger 2)
- NPHP4 (nephrocystin 4)
- WDR19 (WD repeat domain 19)
- NPHP1 (nephrocystin 1)
- INVS (inversin)
- XPNPEP3 (X-prolyl aminopeptidase 3)
- NEK8 (NIMA related kinase 8)
- UMOD (uromodulin)
- NPHP3 (nephrocystin 3)
- DCDC2 (doublecortin domain containing 2)
- IQCB1 (IQ motif containing B1)
- CEP164 (centrosomal protein 164)
- ANKS6 (ankyrin repeat and sterile alpha motif domain containing 6)
- CEP290 (centrosomal protein 290)
- TMEM67 (transmembrane protein 67)
- TTC21B (tetratricopeptide repeat domain 21B)
- IFT54 (intraflagellar transport 54)
- ZNF423 (zinc finger protein 423)
- SDCCAG8 (SHH signaling and ciliogenesis regulator SDCCAG8)

Set: Nephronophthisis
